GO term: fatty acid catabolic process
Species: Gallus gallus
Database: Gene Ontology annotations
Description: The chemical reactions and pathways resulting in the breakdown of a fatty acid, any of the aliphatic monocarboxylic acids that can be liberated by hydrolysis from naturally occurring fats and oils. Fatty acids are predominantly straight-chain acids of 4 to 24 carbon atoms, which may be saturated or unsaturated; branched fatty acids and hydroxy fatty acids also occur, and very long chain acids of over 30 carbons are found in waxes.
Identifier: GO:0009062
Synonyms: fatty acid breakdown; fatty acid catabolism; fatty acid degradation
Parent terms: is a fatty acid metabolic process; is a lipid catabolic process; is a monocarboxylic acid catabolic process
Child terms with annotated genes: fatty acid alpha-oxidation (4); fatty acid beta-oxidation (26); long-chain fatty acid catabolic process (1); very long-chain fatty acid catabolic process (3); medium-chain fatty acid catabolic process (5)
Aspect: biological process
Evidence codes: IBA biological aspect of ancestor; IEA electronic annotation; ISS sequence or structural similarity

Genes annotated directly (1):
- ACAD11 (acyl-CoA dehydrogenase family member 11): involved in, ISS

Genes annotated directly: involved in, IBA (7):
ACOT7, ACOT8, FAAH, LOC429098, LPIN1, LPIN2, VDHAP

Genes annotated directly: involved in, IEA (4):
A0A8V0Z9H7, ACOX1, DECR2, PCCB

Further genes annotated to more specific terms (30):
- A0A8V0XAT8
- ABCD2 (ATP binding cassette subfamily D member 2)
- ABCD4 (ATP binding cassette subfamily D member 4)
- ABHD1 (abhydrolase domain containing 1)
- ABHD2 (abhydrolase domain containing 2)
- ABHD3 (abhydrolase domain containing 3)
- ACAA1 (acetyl-CoA acyltransferase 1)
- ACAA2 (acetyl-CoA acyltransferase 2)
- ACADL (acyl-CoA dehydrogenase, long chain)
- ACOX2 (acyl-CoA oxidase 2)
- ACOX3 (acyl-CoA oxidase 3, pristanoyl)
- AUH (AU RNA binding methylglutaconyl-CoA hydratase)
- CPT2 (carnitine palmitoyltransferase 2)
- DECR1 (2,4-dienoyl-CoA reductase 1, mitochondrial)
- ECHDC1 (ethylmalonyl-CoA decarboxylase 1)
- ECHDC2 (enoyl-CoA hydratase domain containing 2)
- ECHS1 (enoyl-CoA hydratase, short chain 1)
- ECI1 (enoyl-CoA delta isomerase 1)
- EHHADH (enoyl-CoA hydratase and 3-hydroxyacyl CoA dehydrogenase)
- GCDH (glutaryl-CoA dehydrogenase)
- HACL1 (2-hydroxyacyl-CoA lyase 1)
- HADH (hydroxyacyl-CoA dehydrogenase)
- HADHA (hydroxyacyl-CoA dehydrogenase/3-ketoacyl-CoA thiolase/enoyl-CoA hydratase (trifunctional protein), alpha subunit)
- HAO1 (hydroxyacid oxidase 1)
- ILVBL (ilvB acetolactate synthase like)
- LOC121108947 (medium-chain specific acyl-CoA dehydrogenase, mitochondrial)
- LOC420562 (probable acyl coa dehydrogenase 6-like)
- PHYH (phytanoyl-CoA 2-hydroxylase)
- SCP2 (sterol carrier protein 2)
- SLC25A17 (solute carrier family 25 member 17)
